Organism: Mus musculus
Source: miEAA, GO Annotations indirect mature

microRNAs (3):
- mmu-let-7b-5p
- mmu-miR-149-5p
- mmu-miR-24-3p

microRNA set: peptide-serine-alpha-N-acetyltransferase activity (GO:1990189)
